GO term: positive regulation of appetite
Species: Gallus gallus
Database: Gene Ontology annotations
Description: Any process that increases appetite.
Identifier: GO:0032100
Synonyms: up regulation of appetite; up-regulation of appetite; upregulation of appetite
Parent terms: is a positive regulation of response to food; is a regulation of appetite
Aspect: biological process
Evidence codes: IBA biological aspect of ancestor; IEA electronic annotation; IMP mutant phenotype

Genes annotated directly (3):
- GHRL (ghrelin/obestatin prepropeptide): involved in, IBA; IEA
- GHSR (growth hormone secretagogue receptor): involved in, IEA
- FASN (fatty acid synthase): involved in, IMP PMID:16455759
